# spinocerebellar ataxia 36

Organism: Rattus norvegicus
Source: Alliance of Genome Resources disease annotations
Evidence codes: IEA electronic annotation

An autosomal dominant cerebellar ataxia that is characterized by progressive ataxia, dysarthria, hyperreflexia, sensiorineural hearing loss and muscle atrophy, has material basis in mutation in the NOP56 gene.

Associated genes (1):
- Nop56 (NOP56 ribonucleoprotein): implicated via orthology, IEA based on NOP56 (Hsa)

Identifier: DOID:0050983
Synonyms: SCA36; spinocerebellar ataxia type 36
Parent terms: is a autosomal dominant cerebellar ataxia
